Phenotype: abnormal medial nasal prominence morphology
Species: Mus musculus
Database: Mouse Genome Informatics, Mammalian Phenotype annotations of single-gene genotypes
Description: any structural anomaly of the central area of the two limbs of a horseshoe-shaped mesenchymal swelling that lie medial to the olfactory placode or pit in the future nasal region of the embryo; it joins with the ipsilateral maxillary prominence in the formation of half of the upper jaw, and the nasal tip and philtrum of the upper lip develop from it
Identifier: MP:0009903
Synonyms: abnormal medial nasal fold morphology; abnormal medial nasal process morphology
Parent terms: is a abnormal craniofacial development

Genes whose perturbation gives this phenotype (11):
- Nubp2 (nucleotide binding protein 2): Nubp2<dor>/Nubp2<dor> PMID:31733190
- Wdr11 (WD repeat domain 11): Wdr11<Gt(Ayu21-KBW205)Imeg>/Wdr11<Gt(Ayu21-KBW205)Imeg> PMID:29263200
- Tfap2a (transcription factor AP-2, alpha): Tfap2a<tm1Will>/Tfap2a<tm2.1Will> PMID:25381013
- Pax6 (paired box 6): Pax6<4Neu>/Pax6<4Neu> PMID:11779807
- Pgap1 (post-GPI attachment to proteins 1): Pgap1<oto>/Pgap1<oto> PMID:4019727
- Gas1 (growth arrest specific 1): Gas1<tm2Fan>/Gas1<tm2Fan> PMID:17504941
- Rdh10 (retinol dehydrogenase 10 (all-trans)): Rdh10<trex>/Rdh10<trex> PMID:21305688
- Tcof1 (treacle ribosome biogenesis factor 1): Tcof1<tm1Mjd>/Tcof1<+> PMID:10888597
- 2700049A03Rik (RIKEN cDNA 2700049A03 gene): 2700049A03Rik<tm1.2Arte>/2700049A03Rik<tm1.2Arte> PMID:21750036
- Esrp1 (epithelial splicing regulatory protein 1): Esrp1<tm1.2Rpc>/Esrp1<tm1.2Rpc> PMID:32253237
- Sp8 (trans-acting transcription factor 8): Sp8<tm1Smb>/Sp8<tm1Smb> PMID:23872235
